# Secondary pulmonary hypertension

Organism: Homo sapiens
Source: DisGeNET, all sources
Class: Disease or Syndrome

Score below 0.1, mostly text-mined (19):
AR, BMP7, CDKN2A, ACE, DECR1, EDN1, ENO1, S100A4, SAI1, SFTPB, SLC6A4, TGFB1, VDAC1, PDE5A, NES, WDHD1, AHSP, SFTPA1, SFTPA2

UMLS: C0264936
